Gene set: Acute Viral Hepatitis
Species: Homo sapiens
Database: Harmonizome dataset DisGeNET Gene-Disease Associations
Link: https://www.disgenet.org/browser/0/1/0/C0276622
Set type: disease
Association: gene-disease associations curated from genetic association studies
Measurement: genetic association by data aggregation from genome-wide association and other genetic association studies

Genes (12):
- ALB (albumin)
- CASP8 (caspase 8)
- EXT1 (exostosin glycosyltransferase 1)
- F2 (coagulation factor II, thrombin)
- IL10 (interleukin 10)
- ISG15 (ISG15 ubiquitin like modifier)
- NOS3 (nitric oxide synthase 3)
- NTSR1 (neurotensin receptor 1)
- TLR2 (toll like receptor 2)
- TLR3 (toll like receptor 3)
- TNF (tumor necrosis factor)
- TTR (transthyretin)
